Organism: Homo sapiens
Source: Harmonizome dataset GeneSigDB Published Gene Signatures
Set type: PubMedID
Association: gene-PubMedID associations by PubMedID of publication reporting gene signature
Measurement: association by data aggregation

Genes (9):
BTG2 CYFIP2 GDF15 MDM2 NINJ1 PLTP SESN1 SULF2 TP53I3

Set: 18451145-Table1a
Study: PMID:18451145
Link: http://genesigdb.org/genesigdb/signaturedetail.jsp?signatureId=18451145-Table1a
